# hyperphosphatasia with impaired intellectual development syndrome

Organism: Rattus norvegicus
Source: Rat Genome Database disease ontology annotations
Evidence codes: ISO sequence orthology

An autosomal recessive intellectual developmental disorder characterized by hyperphosphatasia and intellectual disability. Distinctive facial features including hypertelorism, long palpebral fissures, a nose with a broad bridge and a rounded tip, downturned corners of the mouth, and a thin upper lip are also often observed.

Genes annotated directly (5):
- Pigo (phosphatidylinositol glycan anchor biosynthesis, class O): ISO from CTD; ISO from ClinVar PMID:22683086
- Pigw (phosphatidylinositol glycan anchor biosynthesis, class W): ISO from CTD
- Pigv (phosphatidylinositol glycan anchor biosynthesis, class V): ISO from CTD PMID:20802478; ISO from ClinVar PMID:25741868
- Pigy (phosphatidylinositol glycan anchor biosynthesis, class Y): ISO from CTD
- Pgap3 (post-GPI attachment to proteins phospholipase 3): ISO from CTD; ISO from ClinVar PMID:25741868; ISO PMID:28390064

Further genes annotated to more specific terms (2):
- Pgap2 (post-GPI attachment to proteins 2)
- Pigl (phosphatidylinositol glycan anchor biosynthesis, class L)

Identifier: DOID:0070431
Synonyms: HPMRS; hyperphosphatasia-intellectual disability syndrome; hyperphosphatasia with intellectual disability syndrome; hyperphosphatasia with mental retardation; hyperphosphatasia with mental retardation syndrome; Mabry disease
Parent terms: is a autosomal recessive intellectual developmental disorder; is a phosphorus metabolism disease; is a Multiple Abnormalities
Child terms with annotated genes: hyperphosphatasia with impaired intellectual development syndrome 5 (1); hyperphosphatasia with impaired intellectual development syndrome 1 (3); hyperphosphatasia with impaired intellectual development syndrome 2 (1); hyperphosphatasia with impaired intellectual development syndrome 3 (1); hyperphosphatasia with impaired intellectual development syndrome 4 (1); hyperphosphatasia with impaired intellectual development syndrome 6 (1)
